Organism: Homo sapiens
Source: Enrichr library Virus-Host PPI P-HIPSTer 2020
Set type: human proteins that interact, or are predicted to interact, with a virus or viral protein
Resource: http://phipster.org/

Genes (55):
EGFR ERBB3 ARHGEF4 GRB2 IGSF8 STAT3 MSN HLA-A LGALS1 YWHAB CD8A SQSTM1 TERF2 VCAM1 ITGA4 STAT1 NFKB1 B2M YWHAG SUMO2 AP2A1 EZR TARS1 BRCA1 THBS1
YWHAQ BAG3 ERBB2 TERF1 YWHAH NPM1 TRIM21 YWHAZ PSMB6 EP300 SFN LILRB1 FLNA UBD CSNK2A1 CDK2 GRK2 PFAS UBC SRC LILRB2 SUMO1 APP FN1 ATM
PIK3R1 YWHAE KIR3DS1 CTNNB1 RELA

Gene set: Norovirus Hu/GII/20469/2010/VNM capsid protein VP1 (gene: VP1)
